Compound: CHEMBL117108
Species: Homo sapiens
Database: DSigDB
Evidence: PubChem bioassay activity

Targets (2):
- GBA1 (glucosylceramidase beta 1): Potency 0.5012 uM; Potency 5.6613 uM; Potency 7.1271 uM
- FGF22 (fibroblast growth factor 22)
